primary ciliary dyskinesia 16
Xenopus laevis, Alliance of Genome Resources disease annotations

A primary ciliary dyskinesia that is characterized by autosomal recessive inheritance with absence of ciliary outer dynein arms, early infantile onset of respiratory distress, and variable occurrence of situs inversus and has material basis in homozygous mutation in the DNAL1 gene on chromosome 14q24.3.

Identifier: DOID:0110613
Synonyms: CILD16; primary ciliary dyskinesia 16 with or without situs inversus
Parent terms: is a primary ciliary dyskinesia
Evidence codes: IEA electronic annotation

Associated genes (1):
- dnal1.L (dynein, axonemal, light chain 1 L homeolog): implicated via orthology, IEA based on DNAL1 (Hsa)
